Disease: hepatic venoocclusive disease with immunodeficiency
Species: Xenopus tropicalis
Database: Alliance of Genome Resources disease annotations
Description: A syndrome characterized by severe hypogammaglobulinemia, combined T and B cell immunodeficiency, absent lymph node germinal centers, absent tissue plasma cells, hepatic vascular occlusion, and fibrosis that has material basis in homozygous or compound heterozygous mutation in the SP110 gene on chromosome 2q37.1.
Identifier: DOID:0112254
Synonyms: Familial Veno-Occlusive Disease with Immunodeficiency; hepatic veno-occlusive disease-immunodeficiency syndrome; Hepatic Veno-Occlusive Disease with Immunodeficiency; Veno-Occlusive Disease and Immunodeficiency Syndrome; VODI
Parent terms: is a autosomal recessive disease; is a hepatic veno-occlusive disease; is a primary immunodeficiency disease
Evidence codes: IEA electronic annotation

Associated genes (1):
- sp110 (SP110 nuclear body protein): implicated via orthology, IEA based on SP110 (Hsa)
